Organism: Saccharomyces cerevisiae S288C
Source: Gene Ontology annotations
Aspect: molecular function
Evidence codes: IEA electronic annotation

Genes annotated directly (1):
- BNA2 (dioxygenase BNA2): enables, IEA

Further genes annotated to more specific terms (3):
ADI1, BNA1, MPO1

GO term: oxidoreductase activity, acting on single donors with incorporation of molecular oxygen, incorporation of two atoms of oxygen
Catalysis of an oxidation-reduction (redox) reaction in which hydrogen or electrons are transferred from one donor, and two oxygen atoms is incorporated into a donor.
Identifier: GO:0016702
Parent terms: is a oxidoreductase activity, acting on single donors with incorporation of molecular oxygen; is a dioxygenase activity
Child terms with annotated genes: 3-hydroxyanthranilate 3,4-dioxygenase activity (1); L-tryptophan 2,3-dioxygenase activity (1); acireductone dioxygenase (Ni2+-requiring) activity (1); acireductone dioxygenase [iron(II)-requiring] activity (1); indoleamine 2,3-dioxygenase activity (1); fatty acid alpha-dioxygenase activity (1)
